protein localization to Golgi membrane (GO:1903292)
Drosophila melanogaster, FlyEnrichr library GO Biological Process GeneRIF

Set type: genes linked to the term through PubMed papers that mention both

Genes (18):
- Chc (Clathrin heavy chain)
- sau (sauron)
- Rab1 (Rab1)
- Grasp65 (Grasp65)
- yata (yata)
- Appl (beta amyloid protein precursor-like)
- garz (gartenzwerg)
- how (held out wings)
- Arl1 (ADP ribosylation factor-like 1)
- Syx1A (Syntaxin 1A)
- Egfr (Epidermal growth factor receptor)
- Rab8 (Rab8)
- fwd (four wheel drive)
- 192347
- SelG (Selenoprotein G)
- Rab11 (Rab11)
- grk (gurken)
- ATP7 (ATP7)
